Organism: Rattus norvegicus
Source: miEAA, GO Annotations indirect mature

microRNAs (1):
rno-miR-1-3p

microRNA set: co-SMAD binding (GO:0070410)
